Organism: Homo sapiens
Source: TransmiR v3, ChIP-seq

Level 1: binding at a predicted promoter (3):
hsa-mir-12136, hsa-mir-5087, hsa-mir-5088

Level 2: binding at a promoter supported by high-throughput data (7):
- hsa-mir-612
- hsa-mir-648
- hsa-mir-6755
- hsa-mir-1290
- hsa-mir-4695
- hsa-mir-4485
- hsa-mir-6766

Transcription factor: ZNF84 (zinc finger protein 84)
